Carbohydrate antigen 19-9 (CA 19-9)
Therapeutic Target Database, clinical trial target



Drugs by highest clinical status
Phase 2: BNT321
